Organism: Homo sapiens
Source: Gene Ontology annotations
Aspect: biological process
Evidence codes: IEA electronic annotation; ISS sequence or structural similarity

Genes annotated directly (2):
- PTPN6 (protein tyrosine phosphatase non-receptor type 6): involved in, IEA
- ADAM7 (ADAM metallopeptidase domain 7): involved in, ISS; IEA

GO term: epididymis development
The process whose specific outcome is the progression of an epididymis over time, from its formation to the mature structure.
Identifier: GO:1905867
Synonyms: epididymus development
Parent terms: is a tube development; is a animal gross anatomical part developmental process
